Organism: Mus musculus
Source: Mouse Genome Informatics, Mammalian Phenotype annotations of single-gene genotypes

Genes whose perturbation gives this phenotype (65):
- 1700067K01Rik (RIKEN cDNA 1700067K01 gene): 1700067K01Rik<tm2a(KOMP)Wtsi>/1700067K01Rik<tm2a(KOMP)Wtsi>
- Adamts3 (ADAM metallopeptidase with thrombospondin type 1 motif 3): Adamts3<tm1b(KOMP)Wtsi>/Adamts3<tm1b(KOMP)Wtsi>
- Aff3 (AF4/FMR2 family, member 3): Aff3<tm1a(EUCOMM)Wtsi>/Aff3<tm1a(EUCOMM)Wtsi>
- Arpc1b (actin related protein 2/3 complex, subunit 1B): Arpc1b<tm1a(EUCOMM)Wtsi>/Arpc1b<tm1a(EUCOMM)Wtsi>
- B9d2 (B9 protein domain 2): B9d2<tm1a(EUCOMM)Wtsi>/B9d2<tm1a(EUCOMM)Wtsi>
- Brd2 (bromodomain containing 2): Brd2<em1(IMPC)Wtsi>/Brd2<em1(IMPC)Wtsi>
- Capza2 (capping actin protein of muscle Z-line subunit alpha 2): Capza2<tm1b(KOMP)Wtsi>/Capza2<tm1b(KOMP)Wtsi>
- Cbx5 (chromobox 5): Cbx5<tm1a(EUCOMM)Wtsi>/Cbx5<tm1a(EUCOMM)Wtsi>
- Cdx1 (caudal type homeobox 1): Cdx1<tm1Pgr>/Cdx1<+> PMID:14660544; Cdx1<tm1Pgr>/Cdx1<tm1Pgr> PMID:14660544; Cdx1<tm1Lhn>/Cdx1<tm1Pgr> PMID:14660544
- Cert1 (ceramide transporter 1): Cert1<tm1a(KOMP)Wtsi>/Cert1<tm1a(KOMP)Wtsi>
- Chtop (chromatin target of PRMT1): Chtop<tm1a(EUCOMM)Wtsi>/Chtop<tm1a(EUCOMM)Wtsi>
- Cirsr (corepressor of RBPJ and splicing regulator): Cir1<tm3a(KOMP)Wtsi>/Cir1<tm3a(KOMP)Wtsi>
- Cog6 (component of oligomeric golgi complex 6): Cog6<tm1a(EUCOMM)Wtsi>/Cog6<tm1a(EUCOMM)Wtsi>
- Col4a2 (collagen, type IV, alpha 2): Col4a2<em1(IMPC)Wtsi>/Col4a2<em1(IMPC)Wtsi>
- Crim1 (cysteine rich transmembrane BMP regulator 1): Crim1<em1(IMPC)Wtsi>/Crim1<em1(IMPC)Wtsi>
- Dnase1l2 (deoxyribonuclease 1-like 2): Dnase1l2<tm1.1(KOMP)Wtsi>/Dnase1l2<tm1.1(KOMP)Wtsi>
- Dnm3os (dynamin 3, opposite strand): Dnm3os<tm1Tkk>/Dnm3os<tm1Tkk> PMID:18985749
- Fgf20 (fibroblast growth factor 20): Fgf20<em1(IMPC)Ccpcz>/Fgf20<em1(IMPC)Ccpcz>
- Fgf9 (fibroblast growth factor 9): Fgf9<Eks>/Fgf9<Eks> PMID:12140681
- Fut8 (fucosyltransferase 8): Fut8<em1(IMPC)Wtsi>/Fut8<em1(IMPC)Wtsi>
- Gas2l2 (growth arrest-specific 2 like 2): Gas2l2<tm1a(KOMP)Wtsi>/Gas2l2<tm1a(KOMP)Wtsi>
- Gli3 (GLI-Kruppel family member GLI3): Gli3<Xt>/Gli3<Xt> PMID:6049666
- Gm5544 (predicted gene 5544): Gm5544<tm1a(KOMP)Wtsi>/Gm5544<tm1a(KOMP)Wtsi>
- Hes7 (hes family bHLH transcription factor 7): Hes7<tm1Kag>/Hes7<tm1Kag> PMID:11641270
- Kat14 (lysine acetyltransferase 14): Kat14<tm1a(KOMP)Wtsi>/Kat14<tm1a(KOMP)Wtsi> PMID:24652767
- Lrig1 (leucine-rich repeats and immunoglobulin-like domains 1): Lrig1<tm1a(EUCOMM)Wtsi>/Lrig1<tm1a(EUCOMM)Wtsi> PMID:24652767
- Ltap1 (lipid transport auxiliary protein 1): 4933434E20Rik<tm1a(EUCOMM)Wtsi>/4933434E20Rik<tm1a(EUCOMM)Wtsi>
- Mesp2 (mesoderm posterior 2): Mesp2<tm1Ysa>/Mesp2<tm1Ysa> PMID:9242490; Mesp2<tm11Ysa>/Mesp2<tm11Ysa> PMID:16996494; Mesp2<tm10Ysa>/Mesp2<tm11Ysa> PMID:16996494; 2 more
- Mybphl (myosin binding protein H-like): Mybphl<tm1a(KOMP)Wtsi>/Mybphl<tm1a(KOMP)Wtsi>; Mybphl<tm1b(KOMP)Wtsi>/Mybphl<tm1b(KOMP)Wtsi>
- Myf5 (myogenic factor 5): Myf5<tm1(Pdgfa)Sor>/Myf5<tm1(Pdgfa)Sor> PMID:11060232; Myf5<tm1Jae>/Myf5<tm1Jae> PMID:11060232
- Myo9a (myosin IXa): Myo9a<tm1b(EUCOMM)Wtsi>/Myo9a<tm1b(EUCOMM)Wtsi>
- Npat (nuclear protein in the AT region): Npat<tm1b(EUCOMM)Wtsi>/Npat<tm1b(EUCOMM)Wtsi>
- Nsun2 (NOL1/NOP2/Sun domain family member 2): Nsun2<tm1a(EUCOMM)Wtsi>/Nsun2<tm1a(EUCOMM)Wtsi>
- Otud7b (OTU domain containing 7B): Otud7b<tm1b(EUCOMM)Wtsi>/Otud7b<tm1b(EUCOMM)Wtsi>
- Pals2 (protein associated with LIN7 2, MAGUK family member): Pals2<em1(IMPC)Rbrc>/Pals2<em1(IMPC)Rbrc>
- Pdzk1 (PDZ domain containing 1): Pdzk1<tm2b(EUCOMM)Wtsi>/Pdzk1<tm2b(EUCOMM)Wtsi>
- Polb (polymerase (DNA directed), beta): Polb<tm1a(KOMP)Wtsi>/Polb<tm1a(KOMP)Wtsi>
- Prrc2b (proline-rich coiled-coil 2B): Prrc2b<tm1a(EUCOMM)Wtsi>/Prrc2b<tm1a(EUCOMM)Wtsi>
- Psph (phosphoserine phosphatase): Psph<tm1a(EUCOMM)Hmgu>/Psph<tm1a(EUCOMM)Hmgu>
- Rala (Ras like proto-oncogene A): Rala<tm1a(EUCOMM)Wtsi>/Rala<tm1a(EUCOMM)Wtsi>
- Rara (retinoic acid receptor, alpha): Rara<tm1Ipc>/Rara<tm1Ipc> PMID:9240560
- Rarb (retinoic acid receptor, beta): Rarb<tm1Mma>/Rarb<tm1Mma> PMID:9240560
- Rarg (retinoic acid receptor, gamma): Rarg<tm1Ipc>/Rarg<tm1Ipc> PMID:8388780; Rarg<tm1Ipc>/Rarg<tm1Ipc> PMID:9240560
- Rf (rib fusion): Rf/Rf<+>
- Rlim (ring finger protein, LIM domain interacting): Rlim<em1(IMPC)Rbrc>/Y
- Rpgrip1l (Rpgrip1-like): Rpgrip1l<tm1a(EUCOMM)Wtsi>/Rpgrip1l<tm1a(EUCOMM)Wtsi>
- Rundc1 (RUN domain containing 1): Rundc1<tm1b(EUCOMM)Wtsi>/Rundc1<tm1b(EUCOMM)Wtsi>
- Setd5 (SET domain containing 5): Setd5<tm1a(EUCOMM)Wtsi>/Setd5<+>
- Sh3pxd2a (SH3 and PX domains 2A): Sh3pxd2a<tm1b(EUCOMM)Wtsi>/Sh3pxd2a<tm1b(EUCOMM)Wtsi>
- Slc20a2 (solute carrier family 20, member 2): Slc20a2<tm1a(EUCOMM)Wtsi>/Slc20a2<tm1a(EUCOMM)Wtsi>
- Slc25a4 (solute carrier family 25 (mitochondrial carrier, adenine nucleotide translocator), member 4): Slc25a4<tm1a(EUCOMM)Wtsi>/Slc25a4<tm1a(EUCOMM)Wtsi>
- Spred1 (sprouty protein with EVH-1 domain 1, related sequence): Spred1<em1(IMPC)Ccpcz>/Spred1<em1(IMPC)Ccpcz>
- Ssr2 (signal sequence receptor, beta): Ssr2<tm1b(EUCOMM)Wtsi>/Ssr2<tm1b(EUCOMM)Wtsi>
- T (brachyury, T-box transcription factor T): T<Wis>/T<+> PMID:8293872; T<c>/T<+> PMID:5906493
- Tbx6 (T-box 6): Tbx6<rv>/Tbx6<rv> PMID:4073528
- Tcf7l2 (transcription factor 7 like 2, T cell specific, HMG box): Tcf7l2<tm1a(EUCOMM)Wtsi>/Tcf7l2<tm1a(EUCOMM)Wtsi>
- Tent5c (terminal nucleotidyltransferase 5C): Tent5c<tm1b(KOMP)Wtsi>/Tent5c<tm1b(KOMP)Wtsi>
- Trim45 (tripartite motif-containing 45): Trim45<tm1a(KOMP)Wtsi>/Trim45<tm1a(KOMP)Wtsi>
- Tshz1 (teashirt zinc finger family member 1): Tshz1<tm1Core>/Tshz1<tm1Core> PMID:17586487; Tshz1<tm1Core>/Tshz1<+> PMID:17586487
- Ube2g1 (ubiquitin-conjugating enzyme E2G 1): Ube2g1<tm1b(EUCOMM)Hmgu>/Ube2g1<tm1b(EUCOMM)Hmgu>
- Vangl2 (VANGL planar cell polarity 2): Vangl2<Lp>/Vangl2<Lp> PMID:13435227
- Wac (WW domain containing adaptor with coiled-coil): Wac<tm2b(EUCOMM)Wtsi>/Wac<+>
- Wdr37 (WD repeat domain 37): Wdr37<tm1a(KOMP)Wtsi>/Wdr37<tm1a(KOMP)Wtsi>
- Xndc1 (Xrcc1 N-terminal domain containing 1): Xndc1<tm1a(EUCOMM)Wtsi>/Xndc1<tm1a(EUCOMM)Wtsi>
- Zic2 (zinc finger protein of the cerebellum 2): Zic2<tm1Jaru>/Zic2<tm1Jaru> PMID:10677508

Phenotype: fusion of vertebral arches
improper union of the dorsal part of adjacent vertebra
Identifier: MP:0004613
Synonyms: fused vertebral arches; fusion of dorsal arches; fusion of neural arches; vertebral arch fusion
Parent terms: is a abnormal vertebral arch morphology; is a vertebral fusion
